Gene list: hsa-miR-4538
Species: Homo sapiens
Database: Harmonizome dataset TargetScan Predicted Nonconserved microRNA Targets
Link: http://www.targetscan.org/cgi-bin/targetscan/vert_70/targetscan.cgi?mirg=hsa-miR-4538
Set type: microRNA
Association: target gene-microRNA associations predicted using nonconserved miRNA seed sequences
Measurement: association by computational motif search

Genes (299):
MOSPD2, MSS51, EDN3, TMPRSS11BNL, CEP57L1, SLC35F2, FAM149A, RIPK2, CLCC1, CCDC25, CDY1B, C3orf22, CRIPTO, CCDC179, ZNF761, FERRY3, ZCWPW2, CDY1, COLEC11, NECAB3, COASY, PLET1, TRIM47, LOC253044, LAD1,
FEZ2, SMCO1, TMEM81, LANCL1, PLPPR4, UBR2, ZNF564, TLCD2, SPRED2, SMPX, ZBTB7B, RLIM, KCNE2, C3orf38, GK5, PRH2, GIMAP4, CYP4F3, MBTPS1, CYP19A1, ARHGEF39, FGD2, ORC1, ROBO1, SMAD5,
CCDC184, DAP3, PRX, GPNMB, NPTX2, TNFRSF10B, CYP4F2, GIPC3, IGFN1, KIF5B, ABTB3, AZIN1, BCL2L14, DPP10, SEPTIN10, RAD18, ZKSCAN5, MED22, NAAA, GP2, FAM120C, USP19, WDR3, HNRNPAB, PTK2B,
DSTYK, TM4SF20, FSHB, TMBIM1, TMEM87A, YTHDC1, SAMD7, TMEM65, SLA2, KLHDC7A, SDCBP2, CNGB3, ASB4, CYP24A1, SLC31A2, CLDN9, RPGR, TTLL3, UBA52, PPM1F, MPIG6B, MCAT, FBXO27, RIMOC1, ZNF623,
ATP6V1C1, HOXA4, PMPCB, TSHR, PPHLN1, PSIP1, ICAM1, RIPK4, TXNL1, CYTL1, LOC100132146, MPEG1, CDK17, NPAS2, XPO1, CX3CR1, MRPS35, TCEAL8, EGR3, TIPRL, CROT, LYPD5, EPAS1, NHEJ1, SARDH,
ATP6V1B2, GARIN1B, CDKN1B, FAT1, DNAJC18, ADGRL4, MAPK1, TRRAP, F3, WASHC3, CASP10, AKR1B10, PPM1M, PKHD1, PRKAR1A, GBP4, JAM3, TRIM62, AHCYL2, LLPH, PRELP, CDNF, MLST8, FABP5, TTLL11,
SHISA9, MFAP1, HOPX, USP6NL, ARHGEF11, PDZK1, ZNF71, SRA1, PHTF2, FXYD2, NEUROD1, ARID2, TOMM7, AGPAT5, MPP2, FXYD6-FXYD2, BTBD6, COG5, CCNT2, H3C12, TYRO3, ARPC2, DNAL1, LAMC1, TIAM2,
LYRM2, IPO11, FAABTP, TIPE3, DORIP1, ARSD, PABIR2, GPC5, GNAT1, INSR, VPS29, CHCHD7, ALDH1L2, CILK1, SOWAHB, LRFN3, ATG5, ATP8B4, CHD2, PXN, PRDM2, ADIPOR1, GSE1, USP38, ZNF578,
GABARAP, PRXL2B, RNASE6, RFWD3, RALGAPA1, RNF180, FABP4, MKRN2, GBP5, ZNF544, MCL1, KMT2A, MPP3, PIK3C2B, PCNX1, TRIP11, PKN2, ALCAM, TMED7, NAIP, AKR1B15, SREK1, IBA57, TGFA, APOL3,
ACO1, ZIC5, IRX2, ARPC4-TTLL3, ESS2, ACTN2, ELAC2, GFRA2, AHRR, EIF5B, GABRA3, GZF1, RTCB, COMMD9, PRICKLE2, ATAD3C, ANO3, LSAMP, NEBL, TMLHE, PEX12, CCDC68, OPRM1, ALDH1B1, PDZD2,
RBM33, SH3GL2, IL38, TIPARP, EDDM3B, AGER, FBXL5, DAAM1, SP110, SLC36A2, GRIA4, CPN2, RAB3GAP1, ADPRH, PARP1, ZIC4, FAM194C, VSX2, SECTM1, TNS1, SMIM7, EIF2D, ARHGEF33, ARHGEF38, PRR18,
CALD1, PRF1, PJA2, MSH3, SAMD12, EML1, SLC30A8, ZNF665, B3GLCT, FKBP1A, ADGRE3, TNFSF4, LYRM1, CLRN1, TNN, PAFAH1B2, MAP2, LRRC10, RRAS2, LPP, SETD5, BLOC1S2, HS2ST1, STIMATE
